Organism: Macaca mulatta
Source: Gene Ontology annotations
Aspect: molecular function
Evidence codes: IBA biological aspect of ancestor; IEA electronic annotation; ISS sequence or structural similarity

Genes annotated directly (1):
- SIRT5 (sirtuin 5): enables, IEA; IBA; ISS

GO term: protein-malonyllysine demalonylase activity
Catalysis of the reaction: N(6)-malonyl-L-lysyl-[protein] + NAD+ + H2O = 2''-O-malonyl-ADP-D-ribose + nicotinamide + L-lysyl-[protein].
Identifier: GO:0036054
Synonyms: peptidyl-malonyllysine demalonylase activity; protein lysine demalonylation activity; protein malonyl lysine demalonylation activity
Parent terms: is a hydrolase activity, acting on carbon-nitrogen (but not peptide) bonds, in linear amides; is a catalytic activity, acting on a protein
